Organism: Drosophila melanogaster
Source: FlyEnrichr library GO Biological Process GeneRIF Predicted zscore
Set type: genes predicted for the term from their co-expression with genes already linked to it

Genes (94):
18w ab AGO1 aPKC bowl br CadN Cap-H2 chn ci Cip4 Cirl comm CtBP dac dally DCP2 DIP2 disp dlg1 dlp drl ds ec EcR
ed Egfr Eip75B elav emc Eph Ephrin esn ewg Fas3 fj fng ft fz fz2 Gli gogo gukh hbs heph ihog Inx2 Inx3 jing klar
kug Lar Lrrk mirr mle N noc Nrg Nrx-IV ogre Pcf11 pk PlexA PlexB pod1 Psi Ptp10D rols sano sd Sema1a Sema2b Ser sinu so
stan Sxl tara TBPH Ten-a ths tkv Tnks Toll-7 Tollo toy trn uif unc-5 vari wg wnd Wnt5 Zyx

Gene list: glycoprotein catabolic process (GO:0006516)
